decreased NAD(P)H oxidase activity
Rattus norvegicus, Rat Genome Database, Mammalian Phenotype annotations

reduced ability to catalyze the reaction: NAD(P)H + H+ + O2 = NAD(P)+ + hydrogen peroxide

Identifier: MP:0020447
Synonyms: decreased dual oxidase activity; decreased NAD(P)H:oxygen oxidoreductase activity; reduced NAD(P)H oxidase activity
Parent terms: is a abnormal NAD(P)H oxidase activity

Genes whose perturbation gives this phenotype (2):
- Ncf2 (neutrophil cytosolic factor 2): PMID:22326221
- Cyba (cytochrome b-245 alpha chain): PMID:19406829
